Gene list: REACTOME_CASP4_MEDIATED_SUBSTRATE_CLEAVAGE
Species: Homo sapiens
Database: MSigDB 2026.2.Hs, Reactome pathways
Description: CASP4-mediated substrate cleavage
Exact source: R-HSA-9960519

Members (5):
CASP3, CASP4, GSDMD, IL18, IL1B
